Set: HELLS
Species: Homo sapiens
Database: Harmonizome dataset Pathway Commons Protein-Protein Interactions
Description: helicase, lymphoid-specific. This gene encodes a lymphoid-specific helicase. Other helicases function in processes involving DNA strand separation, including replication, repair, recombination, and transcription. This protein is thought to be involved with cellular proliferation and may play a role in leukemogenesis. Alternatively spliced transcript variants encoding different isoforms have been identified. [provided by RefSeq, Jan 2014] (NCBI Entrez Gene Database, 3070)
Link: http://www.ncbi.nlm.nih.gov/gene/3070
Set type: interacting protein
Association: protein-protein associations from low-throughput or high-throughput protein-protein interaction data
Measurement: association by data aggregation

Genes (1004):
AASS, ABCB7, ABCE1, ABCF1, ABCF3, ACADS, ACIN1, ACLY, ACOT8, ACSL5, ACTA1, ACTB, ACTG1, ACTL6A, ACTR1A, ACTR1B, ACTR2, ADGRF5, ADNP, AFG2A, AFG2B, AFG3L2, AGPAT5, AHCTF1, AHNAK,
AIFM1, AKAP8, AKAP8L, ALB, ALDH18A1, ALDH1B1, ALDH8A1, ALPI, ANAPC1, ANAPC2, ANAPC7, ANLN, ANXA11, ANXA7, AP1B1, AP1G2, AP2M1, AP3B1, APBB1IP, API5, APP, AQR, ARAP1, ARCN1, ARF4,
ARF5, ARFGEF2, ARFIP1, ARGLU1, ARHGEF1, ARHGEF2, ARID1A, ARL1, ASS1, ATAD3A, ATM, ATP1A1, ATP2A2, ATP5F1A, ATP5F1C, ATP5MF, ATP5PO, ATR, ATRX, AURKA, AURKB, BABAM1, BAZ1A, BCAS2, BCL7C,
BCLAF1, BCR, BID, BLM, BRD2, BRD4, BRD7, BRD8, BRIX1, BTAF1, BUB1, BUB1B, BUB3, BZW1, BZW2, C1QBP, CALML5, CAMK2G, CAND1, CAPG, CAPZA1, CARD10, CCDC9, CCN1, CCNB1,
CCNT1, CCT2, CCT3, CCT4, CCT5, CCT6A, CCT7, CCT8, CDC16, CDC20, CDC23, CDC27, CDC5L, CDC73, CDK1, CDK12, CDK2, CDK3, CDK9, CDKN2AIP, CEBPZ, CEPT1, CHD1L, CHD3, CHD4,
CHD7, CHD8, CHEK1, CHERP, CHTF18, CIAO1, CKAP5, CLASP1, CLINT1, CLP1, CNOT1, CNOT10, CNOT12, CNOT3, CNP, COPA, COPB1, COPB2, COPE, COPG1, COPG2, COPS3, COPS5, COPS6, COQ8A,
COX6C, CPNE3, CPSF1, CPSF2, CPSF3, CPSF4, CPSF7, CPT1A, CSE1L, CSK, CSTF3, CTNNA1, CTNNB1, CTNND1, CTTN, CUL1, CWC15, CYFIP1, CYFIP2, DCTN1, DCTN2, DDB1, DDX1, DDX17, DDX19A,
DDX19B, DDX20, DDX21, DDX23, DDX39A, DDX39B, DDX3X, DDX41, DDX42, DDX46, DDX47, DDX5, DDX52, DDX6, DEPDC7, DHCR7, DHX15, DHX16, DHX33, DHX8, DHX9, DIAPH1, DIAPH3, DIDO1, DIMT1,
DIS3, DMAP1, DNAJA1, DNAJA2, DNAJA3, DNAJB6, DNAJC13, DNM1L, DNM2, DNMT1, DNMT3B, DOCK1, DOCK2, DOCK5, DOCK8, DPF2, DPM1, DPM3, DRG1, DSP, DTYMK, DYNC1H1, DYNC1LI1, DYNC1LI2, E2F3,
EBNA1BP2, ECT2, EDC4, EEF1A1, EEF1G, EEF2, EEFSEC, EFTUD2, EHD1, EHD4, EHMT1, EIF2B4, EIF2D, EIF2S1, EIF2S2, EIF2S3, EIF3B, EIF3E, EIF3G, EIF3H, EIF3I, EIF3L, EIF4A1, EIF4A2, EIF4A3,
EIF4ENIF1, EIF4G2, EIF5B, ELAVL1, ELF2, ELP1, ENAH, ENOX2, EP400, EPB41L3, EPPK1, EPS8L2, ERAL1, ERCC1, ERCC3, ERCC6L, ETF1, ETFA, ETV6, EWSR1, EXOC1, EXOC2, EXOC3, EXOC4, EXOC5,
EXOC7, EXOSC10, EXOSC6, FAF1, FANCD2, FANCI, FARSA, FASN, FBL, FBXW7, FBXW8, FEN1, FERMT1, FHOD1, FIP1L1, FUBP1, FUS, FYTTD1, G3BP2, GANAB, GAPDH, GATAD2A, GATAD2B, GCDH, GCN1,
GEMIN4, GEMIN6, GMPS, GNA14, GNAS, GNB3, GOLGB1, GPAM, GPD2, GPS2, GSDME, GSPT1, GTF2I, GTF3C1, GTF3C2, GTF3C3, GTF3C4, GTF3C5, GTPBP1, GTPBP2, GTPBP4, GULP1, H2AC19, H2BC13, H2BC3,
HACD3, HACL2, HADHA, HADHB, HASPIN, HAUS7, HBS1L, HDAC1, HDAC2, HDLBP, HIC2, HIGD1A, HIP1R, HIRA, HK1, HLTF, HNRNPA0, HNRNPA1, HNRNPA2B1, HNRNPA3, HNRNPAB, HNRNPC, HNRNPD, HNRNPF, HNRNPH1,
HNRNPH3, HNRNPK, HNRNPM, HNRNPR, HNRNPU, HSP90AA1, HSP90AB1, HSP90B1, HSPA12A, HSPA5, HSPA6, HSPA8, HSPA9, HSPB1, HSPD1, HSPH1, HTATSF1, HUWE1, IDH3A, IDH3B, IDH3G, IGF2BP1, IGF2BP2, IGHA1, IGKC,
IK, ILF2, ILF3, ILK, IMMT, IMPA1, INTS1, INTS12, INTS13, INTS3, INTS5, INTS6, INTS8, IPO13, IPO4, IPO5, IPO7, IPO9, IQGAP1, IQGAP2, IQGAP3, IRAK1, IRS4, ITGB1, ITPK1,
KANSL1, KAT2A, KDM1A, KHDRBS1, KHSRP, KIF11, KIF21A, KIF27, KIF2A, KIF2C, KIF4A, KIFBP, KMT2D, KNL1, KPNA1, KPNA2, KPNA4, KPNB1, KRT1, KRT14, KRT9, KTI12, L3MBTL3, LAS1L, LBR,
LDHA, LDHAL6A, LDHB, LDLRAP1, LENG9, LIMS1, LMNA, LMO7, LONP1, LRPPRC, LRRC1, LRRC40, LRRC47, LRRK2, LRWD1, LUC7L2, MACF1, MAD1L1, MAGEA6, MAGED2, MAGEE2, MAP2K2, MAP2K3, MAP2K4, MAP2K7,
MAP7, MAPKAP1, MARK2, MARS1, MATR3, MAX, MBD3, MCM3, MCM7, MDN1, MED12, MED12L, MED16, MED4, MELK, METTL13, MLH1, MLKL, MMS19, MOGS, MORF4L1, MORF4L2, MPP2, MRE11, MRPS22,
MRPS34, MSH2, MSH3, MSH5, MSH6, MTA2, MTA3, MTHFD2, MTREX, MVP, MYBBP1A, MYC, MYH9, MYL1, MYL6, MYO15B, MYO1B, MYO1C, MYO1D, MYO5C, MYO6, MYO9A, MYO9B, NACC1, NAT1,
NAT10, NBN, NCAPD2, NCAPG, NCAPH, NCLN, NCOR1, NCOR2, NDC80, NDUFA5, NDUFA8, NDUFB4, NDUFS1, NDUFS2, NDUFS3, NEK9, NELFB, NELFCD, NF1, NFIC, NFKB2, NIBAN2, NIPBL, NOC2L, NOLC1,
NOMO2, NONO, NOP56, NOTCH3, NPLOC4, NPM1, NR2C2, NR2F2, NR2F6, NRG1, NSF, NSUN5, NTPCR, NUCLEOLIN, NUDC, NUDT21, NUF2, NUMA1, NUP107, NUP133, NUP153, NUP155, NUP160, NUP205, NUP37,
NUP93, NUP98, OAT, OLA1, ORC2, ORC3, OXSR1, P4HA1, PABPC1, PABPN1, PAK1, PAK4, PARP1, PARP4, PARVA, PARVB, PAXIP1, PBRM1, PCBP1, PCBP2, PCF11, PCLO, PCNA, PCNT, PDCD6IP,
PDLIM7, PELO, PELP1, PFKM, PFKP, PGAP1, PGM3, PHB1, PHGDH, PICALM, PIK3R4, PKM, PKN2, PKP3, PLEC, PLK1, PLOD3, PLRG1, PMM1, PNN, POGZ, POLD1, POLE, POLG, POLR1C,
POLR2A, POLR2B, POLR2E, POLR3D, POLR3E, PPFIA1, PPM1D, PPP1CA, PPP2R1A, PPP2R1B, PPP6C, PPT1, PRCC, PRKAG1, PRKDC, PRP4K, PRPF19, PRPF3, PRPF40A, PRPF6, PRPF8, PSMA1, PSMA2, PSMA3, PSMA4,
PSMA5, PSMA7, PSMB1, PSMB3, PSMB4, PSMB5, PSMC1, PSMC2, PSMC3, PSMC4, PSMC5, PSMC6, PSMD1, PSMD11, PSMD12, PSMD13, PSMD2, PSMD3, PSMD4, PSMD5, PSMD6, PSME4, PSTPIP2, PTBP1, PTBP2,
PTBP3, PTCD3, PTGES2, PTGS2, PTPN14, PUF60, PUM1, PUM2, PURA, PWP1, PYCR1, PYGB, RAB13, RACGAP1, RACK1, RAD18, RAD21, RAD50, RAE1, RAF1, RALY, RANBP2, RANGAP1, RAVER1, RB1,
RBBP4, RBBP5, RBBP7, RBM10, RBM14, RBM15, RBM17, RBM39, RBM4, RBM45, RBM7, RBMX, RBSN, RCOR1, RFC1, RFC2, RFC3, RFC4, RFC5, RFX1, RFX5, RHOT1, RHOT2, RIF1, RING1,
RIOK1, RNF130, RNF17, RNF2, RNF32-DT, RNGTT, RNH1, RO60, ROCK2, RPAP2, RPAP3, RPL10A, RPL11, RPL12, RPL13, RPL14, RPL19, RPL22, RPL23, RPL23A, RPL24, RPL3, RPL31, RPL36, RPL4,
RPL7A, RPL8, RPLP0, RPN1, RPN2, RPP30, RPS11, RPS13, RPS14, RPS15A, RPS16, RPS18, RPS19, RPS2, RPS20, RPS23, RPS25, RPS27, RPS27L, RPS3, RPS3A, RPS4Y1, RPS5, RPS6KA4, RPS6KB2,
RPS7, RPS8, RTCB, RUVBL1, RUVBL2, RXRB, SAMHD1, SARS1, SART1, SCAF8, SCD, SCRIB, SCYL2, SEC23A, SEC23B, SEC24C, SEC31B, SEC61A1, SEH1L, SENP3, SEPTIN7, SEPTIN9, SETX, SF3A1, SF3A2,
SF3A3, SF3B1, SF3B2, SF3B3, SF3B4, SFI1, SFMBT1, SFPQ, SFXN1, SHC1, SHOC2, SHROOM3, SIN3A, SKP1, SLC16A3, SLC25A1, SLC25A10, SLC25A11, SLC25A12, SLC25A13, SLC25A22, SLC25A3, SLC25A4, SLC25A5, SLC25A6,
SLC27A4, SLC2A1, SLFN5, SLIT2, SMAP1, SMARCA1, SMARCA2, SMARCA5, SMARCAD1, SMARCB1, SMARCC1, SMARCC2, SMARCD1, SMARCE1, SMC1A, SMC2, SMC3, SMC4, SMCHD1, SMN2, SMPD4, SNAPC4, SND1, SNRNP200, SNRNP40,
SNRNP70, SNRPA, SNRPA1, SNRPB2, SNRPD1, SNRPD3, SNRPE, SNUPN, SNW1, SNX12, SNX2, SP1, SPEN, SPTAN1, SPTBN1, SPTLC1, SQOR, SQSTM1, SREK1, SRP19, SRP54, SRP68, SRP72, SRRM1, SRRM2,
SRSF1, SRSF11, SRSF2, SRSF3, SRSF4, SRSF5, SRSF6, SRSF7, SSR4, SSUH2, STAB1, STAG1, STAG2, STAT3, STK24, STT3A, SUCLG1, SUGT1, SUMO1, SUMO2, SUN2, SUPT16H, SUPV3L1, SYMPK, SYNCRIP,
TAF12, TAF15, TAF5L, TAF9, TANC2, TAOK1, TARDBP, TBL1XR1, TCERG1, TCF7L2, TCP1, TECR, TFRC, THAP1, THOC1, THOC2, THRAP3, TIAL1, TLN1, TLN2, TMEM33, TMOD3, TMPO, TNFAIP2, TNPO1,
TNXB, TOP1, TOP2A, TOR1AIP1, TOX4, TP53, TPR, TPX2, TRAP1, TRIM21, TRIM23, TRIM28, TRIP12, TRIP13, TRMT1L, TRRAP, TRUB1, TSG101, TTC27, TTK, TUBA1A, TUBA1C, TUBA3E, TUBA4A, TUBB,
TUBB1, TUBB3, TUBB4B, TUBG1, TUBGCP2, TUBGCP3, TUBGCP4, TUFM, TWF1, U2AF1, U2AF2, U2SURP, UBA5, UBA52, UBC, UBE2M, UBE2N, UBE2Q1, UBE2S, UBE3C, UBL4A, UBN1, UBR2, UCHL5, UMPS,
UNC45A, UPF1, UPF2, USO1, USP10, USP24, USP39, USP48, VASP, VCP, VIM, VPS33A, VPS33B, VPS36, VPS4A, VPS51, VRK1, WAPL, WASF1, WASF2, WDR18, WDR33, WDR5, WDR77, WIZ,
WRN, WRNIP1, XPO1, XPO5, XPO6, XPOT, XRCC5, XRCC6, XRN1, XRN2, YBX3, YEATS4, YLPM1, YME1L1, YTHDC2, YWHAB, YWHAE, YWHAQ, YY1, ZBED4, ZBTB7C, ZC3H11A, ZC3HC1, ZNF121, ZNF148,
ZNF281, ZNF300, ZNF326, ZNF638
